Organism: Sus scrofa
Source: Gene Ontology annotations
Aspect: biological process
Evidence codes: IEA electronic annotation

Genes annotated directly (2):
- FLOT2 (flotillin 2): involved in, IEA
- RAB17 (RAB17, member RAS oncogene family): involved in, IEA

Further genes annotated to more specific terms (6):
- KIF17 (kinesin family member 17)
- KIF3B (kinesin family member 3B)
- KIF5B (kinesin family member 5B)
- KIF5C (kinesin family member 5C)
- KIFC2 (kinesin family member C2)
- STAU2 (staufen double-stranded RNA binding protein 2)

GO term: anterograde dendritic transport
The directed movement of organelles or molecules along microtubules from the cell body toward the postsynapse in dendrites.
Identifier: GO:0098937
Parent terms: is a dendritic transport
Child terms with annotated genes: anterograde dendritic transport of messenger ribonucleoprotein complex (2); anterograde dendritic transport of neurotransmitter receptor complex (5)
